Organism: Mus musculus
Source: Alliance of Genome Resources curated wild-type expression
Aspect: anatomical structure

Genes expressed here (8):
- Mmrn1 (multimerin 1): (TS23, RNA in situ)
- Thbd (thrombomodulin): (TS28, immunohistochemistry) PMID:28306049
- Aqp1 (aquaporin 1): (TS28, RNA in situ)
- Sox18 (SRY (sex determining region Y)-box 18): (TS23, RNA in situ)
- Cldn6 (claudin 6): (TS23, RNA in situ)
- Lrp2 (low density lipoprotein receptor-related protein 2): (TS23, immunohistochemistry)
- Sox7 (SRY (sex determining region Y)-box 7): (TS23, RNA in situ)
- Mgp (matrix Gla protein): (TS23, RNA in situ)

Structure: renal medullary venous system
Identifier: EMAPA:28167
Parent terms: part of renal medullary vasculature; part of renal venous system; part of renal small blood vessel
